Organism: Homo sapiens
Source: Enrichr library PFOCR Pathways 2023
Set type: genes read from a pathway figure of a published paper
Resource: https://pfocr.wikipathways.org/

Genes (16):
- ATF6 (activating transcription factor 6)
- CASP12 (caspase 12 (gene/pseudogene))
- NCSTN (nicastrin)
- GSK3B (glycogen synthase kinase 3 beta)
- CASP7 (caspase 7)
- CASP3 (caspase 3)
- IDE (insulin degrading enzyme)
- BID (BH3 interacting domain death agonist)
- FADD (Fas associated via death domain)
- LPL (lipoprotein lipase)
- BAD (BCL2 associated agonist of cell death)
- SNCA (synuclein alpha)
- APOE (apolipoprotein E)
- TNF (tumor necrosis factor)
- CASP9 (caspase 9)
- APP (amyloid beta precursor protein)

Set: PMC6664293 F2
Study: PMC6664293
